microRNA set: Steroid Biosynthesis
Species: Mus musculus
Database: miEAA, miRPathDB WikiPathways mature

microRNAs (1):
mmu-miR-1955-5p
